PMC5355173 F2
Homo sapiens, Enrichr library PFOCR Pathways 2023

Study: PMC5355173
Set type: genes read from a pathway figure of a published paper
Resource: https://pfocr.wikipathways.org/

Genes (13):
- MLST8 (MTOR associated protein MLST8)
- KRAS (KRas proto-oncogene, GTPase)
- PDK1 (pyruvate dehydrogenase kinase 1)
- MTOR (mechanistic target of rapamycin kinase)
- AXIN2 (axin 2)
- PTEN (phosphatase and tensin homolog)
- TSC1 (TSC complex subunit 1)
- DEPTOR (DEP domain containing MTOR interacting protein)
- GRB2 (growth factor receptor bound protein 2)
- TSC2 (TSC complex subunit 2)
- LEF1 (lymphoid enhancer binding factor 1)
- RHEB (Ras homolog, mTORC1 binding)
- IRS1 (insulin receptor substrate 1)
